GO term: 2-oxoglutarate decarboxylation to succinyl-CoA
Species: Homo sapiens
Database: Gene Ontology annotations
Description: The chemical reactions and pathways resulting in the formation of succinyl-CoA from 2-oxoglutarate.  In most organisms, this pathway is part of the TCA cycle and comprises a series of three reactions carried out by a multisubunit complex called the '2-oxoglutarate dehydrogenase complex', even though 2-oxoglutarate dehydrogenase activity describes only one of those reactions. The combination of the three reactions can be summarized as: 2-oxoglutarate + coenzyme A + NAD+ -> succinyl-CoA + CO2 + NADH.
Identifier: GO:0120551
Synonyms: 2-ketoglutarate dehydrogenase system; 2-oxoglutarate dehydrogenase system; 2alpha-ketoglutarate dehydrogenase system
Parent terms: is a 2-oxoglutarate metabolic process; is a succinyl-CoA biosynthetic process; part of tricarboxylic acid cycle
Aspect: biological process
Evidence codes: IEA electronic annotation; IMP mutant phenotype

Genes annotated directly (3):
- DLD (dihydrolipoamide dehydrogenase): involved in, IMP PMID:15712224
- OGDH (oxoglutarate dehydrogenase): involved in, IEA
- DLST (dihydrolipoamide S-succinyltransferase): involved in, IEA
